primary immunodeficiency disease
Homo sapiens, Harmonizome dataset GWASdb SNP-Disease Associations

An immune system disease that results when one or more essential parts of the immune system is missing or not working properly at birth due to a genetic mutation. (Human Disease Ontology, DOID_612)

Link: http://jjwanglab.org/gwasdb/gwasdb2/gwasdb2/go_trait/DOID:612
Set type: disease
Association: gene-disease associations by manual GWAS curation
Measurement: genetic association by data aggregation from genome-wide association and other genetic association studies

Genes (245):
HSPA1L, TAP2, NOTCH4, BTNL2, NCR3, GTF2H4, HLA-DQA1, FCER1A, TNXB, IL13, TNFSF13, TNFRSF13B, STAT6, ACKR1, CFH, IFIH1, ABCG1, GLIS3, C3, CDH23, CNTN4, CDK14, HAVCR1, RAD50, FGF14,
MAN1C1, SNX31, IL4R, CACNA1C, SRPX, LINC00299, CLEC16A, LAMB4, HLA-A, LRP1, HLA-DPA1, ZBTB39, WWP2, B4GALT1, LPP, DGKZ, UBE2R2, PNPLA6, TRPM3, COL26A1, ITGA11, CRACR2A, MICAL2, SUCLG2, CARINH,
FAS, CTNND2, SHC4, SIK2, ANGPT2, UBAP2, HLA-H, POLR1HASP, HLA-DPB1, SLC19A4P, HLA-J, AGBL1, PRPH2, DMD, CSMD2, HDAC4, CASR, NRCAM, HSF2BP, HLA-DQB1, MSI2, TBC1D1, FOXP1, DOT1L, MICA,
RBFOX1, TBC1D31, PCDH15, AKIRIN2, CD86, SRBD1, CARD14, MAK, IL40, TRIM26, LRP1B, LAMC3, NRP1, PPP2R2B, PPP2R1B, CDH11, FMN2, GABRR2, CSTA, HK2, RFC3, LOC440600, MTCL1, ITGB2, SHROOM3,
MYH13, MAP2, EDAR, FAM162A, FAXC, ECT2L, IRF8, HCG9, TMPRSS7, DRD2, CDK6, TIMMDC1, CNTNAP2, CD80, MACROD2, C15orf40, GSK3B, LVRN, KCNIP1, OR10J1, RELN, ASTL, AAA1, ST6GALNAC3, GDE1,
RORA, ETV5, PARP9, PTPDC1, CFTR, KIF26B, RAC2, ADGRB1, PTPRG, AHI1, P2RX7, ARHGAP31, TRIM31, SRL, PLCB1, SETBP1, CADM3, CELF1, DOCK2, FGGY, GRM5, SORCS2, MAP6D1, OSBPL10, ZNF622,
KPNA1, UBE2Q1, ZNF664-RFLNA, MTARC1, TK1, RYR3, LRP6, PDE4D, MYO18B, FOXN3, CSMD1, LETMD1, DACH2, RAB11FIP4, ZNF185, PHACTR2, CAMKMT, DNMBP, ARHGAP30, RBM42, RHBG, CD46, PPFIA2, MMP27, FAM167A,
ST6GAL1, CCDC50, COPS9, GUCD1, ZFHX3, CNTN6, C1orf87, RELL1, NCAM1, ARHGAP21, DCUN1D1, PDE1A, CDC50CP, GREM2, KLHL38, CHD6, LOC646736, GXYLT1, ELL, NUB1, TACR1, SLC13A3, RSU1, SULF2, TPRG1,
MAGI2, TECR, DYSF, SORBS2, NKAIN2, APCDD1L, GRM7, FBLN1, CHODL, LRP4, PTPRZ1, TULP4, MRPL53, CLHC1, MOGS, B3GLCT, CARMIL1, PCLO, RRP1B, NALCN, HMGCLL1, TTC39B, MYO5C, KCTD14, LPCAT1,
MYT1L, SLIT2, CHL1, PRDM11, DEPTOR, RAD51B, INPP4B, IYD, ZBTB20, SPRED2, ADARB2, MUC22, GRIK4, BTBD8, DNAH14, TIAM1, ATP8A1, PLG, WWOX, UBQLNL
